carpel
Homo sapiens, Harmonizome dataset TISSUES Text-mining Tissue Protein Expression Evidence Scores

The female reproductive part of a flower, consisting of stigma, style, and ovary. (BRENDA Tissue and Enzyme Source Ontology, BTO_0000072)

Set type: tissue
Association: protein-tissue associations from automated text-mining of biomedical literature
Measurement: association by text-mining

Genes (585):
MASP1, MASP2, SIGLEC10, CRLF1, INS, GUSB, AGPS, CRYGD, COG2, RNASET2, GZMK, ACE, BOLL, SPARC, APOB, BSN, HCCAT5, CUL1, SP140, RNASEH2A, ALPG, ALPL, ALPP, CD4, LEP,
ALB, MCRIP2, ATP12A, ATP4A, CRP, BGLAP, PIGY, FOXJ2, SS18L1, MSMB, SELP, GSTM1, IBSP, MYB, FYTTD1, ERAS, BMP2, PTH, CDSN, SKP1, MGAM, COL6A5, DRD4, CORO1A, MPIG6B,
GGT1, ARMC1, ACSL1, SNTN, FHL1, TFCP2, METTL13, GSTT4, MAPK1IP1L, GSTT1, APOA1, TTI1, WDFY2, CDC42EP2, PRAMEF10, TYR, EED, PDLIM2, SOD2, PAM16, AXIN2, IGF1, RSPH1, MOCS2, MTHFR,
DNAJC16, BRCA1, F2, PRKACG, NUDT11, TRBC1, SLC6A4, IQUB, LXN, DHX9, SHBG, DHH, TENT4A, MATK, FBXO38, KLK15, MDH1, LAX1, RBX1, GHRL, CDIPT, F7, MBD1, CROCC, APOE,
FN1, SPP1, TSPO, ZFP62, GLRXP3, ADH1B, TNFRSF4, TXN, PON1, FBF1, ADH1A, ACP3, SAMD4B, STIL, BMP2K, TAP2, LST1, GSTA2, CSN1S1, OR4F29, F3, ISM2, ACAN, ELN, OPRK1,
GSTT2, GGT2P, LAP3, GSTA3, XYLT2, ADRB3, JAG2, POMC, LRATD2, GSTA4, GSTT2B, RCN1, HTR2A, GALP, GSTA1, XRCC1, LPL, MDH2, CAT, TNF, FLAD1, IVD, PLAGL2, NBPF8, ETV3,
MS4A2, MICA, HBA2, NTAN1, ALDH2, SIPA1, SYNRG, KERA, ASPSCR1, CYP1A1, PRKAB2, GPX1, PDSS1, HBA1, PPARG, MEST, HAS1, CDC42EP5, PCP2, ALG6, TRPC4AP, TK2, SSBP3, GSR, FBL,
FTO, UNC50, DRD2, PPME1, PLG, MCAT, PLEKHO1, PRSS21, PNLIP, SLC6A16, RPS19, FLNA, TOP3A, CFD, ACAP3, LPA, CETP, LDLRAP1, FBP1, GOLPH3, LSM4, VWF, GPR15, CHD1L, MT-ATP8,
SIAE, GPX5, IL31RA, GPX4, HPN, BBS2, VAT1, YJU2B, C2CD4B, CLNK, AGGF1, PFN2, FGD1, IMPACT, IL6, MMP2, COL1A1, TRAPPC2, ANAPC4, AARS1, NOVA2, NSA2, NCR3, SLC6A9, GSTP1,
SLC6A3, MFF, KCNT1, WNT10A, NDUFS7, REXO1L1P, CNNM2, CTU2, SLC6A5, OSBPL3, RPL14, SIX2, SERPINE1, LMF1, RUNX2, GOT1, FBLL1, CAPN15, FAIM, MMP9, LIPF, TGFB3, MAD2L2, SLC25A16, SHD,
ELP1, TMEM200A, TMEM200C, TAMALIN, PPT1, PSMD13, RPS19BP1, PARP1, PPARA, DACT3, DCLK3, BUB1B, SLC6A18, PTBP2, BDNF, NPS, IFI35, PADI3, TPRG1L, PFN4, TNC, ANKK1, CDH1, SIK1, F9,
HLA-DMA, TGM1, RFXANK, FAU, TNRC6A, CYP2E1, CASQ1, SULT2A1, HFM1, SCP2, KRAS, VEGFA, LYVE1, COX7A1, LYZ, MNX1, SCX, TCF7L2, CRH, GOT2, SLC36A4, SAE1, STYK1, CYFIP1, AGXT2,
LMTK2, GNAS, SLC6A17, MTDH, SNRPD2, MARS1, PTMS, KLK3, SPIC, HRAS, REN, MATN4, TTN, PRODH, SERTAD1, SLC6A12, IL1B, GABPA, GPRC5B, RETN, ZNF675, RPL8, ESR1, PFN1, ARHGAP21,
SLC25A29, GLYATL1, SLC6A13, ELK3, GSTO2, ISM1, NF1, MAGEA9B, MAGEA9, NGF, PTGS2, CLEC4D, VDR, DGKQ, MTR, HMGCR, SERPINB1, HLCS, EDF1, SERPINF2, STRC, STRCP1, ASRGL1, GPR139, CMPK1,
MMD, CTSC, NLRP12, SFTPB, DNTT, NBPF10, KLHL27, EBF1, PAF1, NDUFA1, SEC62, TAS1R2, GFER, CLPX, FGF2, ATE1, GJB4, C1S, TNFRSF11B, ZNHIT2, AHSG, IGSF6, MED28, DNAH8, PRG2,
ELF2, SOX9, NADK, HMGA1, ACCS, MEMO1, PMVK, ERCC2, SENP6, FSCN1, BRD3, FTL, DERA, LPXN, PNPLA2, SH3RF1, CHRM3, NDUFS4, LGMN, SLC27A5, FTH1, ENG, DEFA4, GARS1, CPVL,
PRRC2A, TCHH, SUMO4, SAR1B, NDE1, NTSR1, NDUFB9, LBR, MATN3, FETUB, SPTBN4, XPO5, NPFFR2, ADAMTS2, FOS, EMC3, SLITRK1, CER1, ZBTB17, DPP4, KCNK2, BMP7, SPOP, RPAP3, ARHGEF25,
OGG1, ADAR, GLIS3, CALM1, PEG10, PPAN, AGL, PIGG, WIPF2, RRM2, CCK, DEFA1B, SLC6A14, CD274, PIKFYVE, RPL7A, ABR, TMX1, RER1, C1orf174, MTM1, QRFPR, LSS, RORA, CYP4A22,
CARTPT, NOS3, PAPSS2, APOC2, DEFA1, ZAN, INSR, ORMDL3, ORM2, CALCA, BSX, CALR, LPP, SPEG, MIB2, VARS1, NOTCH1, NCF2, BBS9, CD177, PGM2, EGLN1, DAND5, SLC3A2, KRT3,
MMRN1, VEGFC, GPR148, NCF1C, ALDH18A1, NCF1, ACTC1, FERMT3, XYLT1, PITX1, DGKA, CASP14, NUP153, ARL6IP5, FNDC3A, TLN1, MALL, ADK, MACF1, LDB1, CDT1, PCNA, CYP4B1, ANGPT1, STK10,
HDAC8, DCN, CD44, COX5B, CLNS1A, DDX53, SLC6A20, F10, CAPNS1, CHRNA7, COL3A1, SLC6A15, ZBTB32, RPL32, HES4, LIPA, SLC6A11, BTC, PARVA, COPS2, GYG1, SPIB, TEAD2, HPX, SLC6A8,
APOC1, MAPK7, MYL3, CHIA, NID1, GPR17, BIN1, CIRBP, SLC25A3, TCEA1, NRXN1, ZNF77, RBBP9, SATB2, IGHE, C12orf57, IGHA1, HTR3B, NOTO, PDE5A, MLX, ADH6, SPA17, CNOT8, NUDT1,
EGR3, ITPR1, DEGS1, MID2, RAB6B, GLYAT, HOXA2, SPTBN1, IGF2BP2, SUMF2, LUM, UCP1, DERL1, DNAJC5, NRAS, SLC6A19, SETX, IL4I1, RNH1, AGXT, TMEM54, CRY2, SMTNL1, HMGCS1, BNC1,
LY96, IAPP, GDF2, KCNK6, UGCG, TGS1, ZDHHC23, SERPINC1, ITGB8, TCF7
